Organism: Homo sapiens
Source: Harmonizome dataset TargetScan Predicted Nonconserved microRNA Targets
Set type: microRNA
Association: target gene-microRNA associations predicted using nonconserved miRNA seed sequences
Measurement: association by computational motif search

Genes (1415):
PHACTR3, LNPEP, PSMB3, FKBP11, NCR1, CFAP61, GADD45A, AFG2A, KIAA1210, ZDHHC21, ATRNL1, EVPLL, CNTLN, GTF3C1, ELAPOR1, RARB, PRAMEF17, GLOD4, TCTN2, EPB41L4A, SRRM1, PLSCR1, LRRC49, EIF5A2, MBOAT2,
AS3MT, ZNF674, SNRPB2, TRIM22, MTRFR, PSPC1, POU3F1, MSTN, UBAP2L, KCNJ14, CLCA1, TESK2, LRRC39, LARP1B, DNAJB9, TARDBP, EPPK1, FLT1, PFKFB2, PPP4R4, MARVELD2, ST8SIA4, SDC3, RAMP2, TSNAX,
CCDC138, SCAI, SP4, PRELID2, DPYSL2, UBE2NL, TCFL5, DLL4, RDH11, CACNB2, HAUS5, NCBP1, NUDT7, FOXR2, ALS2, EDEM2, MRPL57, AOPEP, BPGM, COQ10B, TSLIG1, MED28, VMA22, S100PBP, ZDHHC13,
RC3H2, LTBP2, RUNDC1, ZBTB14, FAM124B, ERBIN, UQCC3, DEPDC7, OAT, MYOT, MYOG, ALKBH5, RBM4B, RBM46, SMC5, RTL8B, SH3BP2, THBS1, PRELID3B, CEP164, ZNF527, YAP1, TGIF2, ITGA1, SRBD1,
SLC17A3, CASQ2, ADCY3, EAF1, EFCAB13, GPC3, CFAP126, SH2D1A, HACE1, PPIG, RBM25, GLB1L3, MESP2, PRMT2, ERCC4, DPM1, AGGF1, ZNF624, ZNF781, ZNF709, TCEA1, BRD4, ZSCAN9, AKIRIN2, RND3,
SPZ1, MORC1, DFFB, TRIM24, CCNJ, NOC2L, POU3F2, NRBP2, FADS2, ACTB, NGDN, ZNF530, ST18, HSFY1, HSFY2, VPS36, DNAH7, NUP62CL, TRMT10A, NLRP3, MKS1, ZFC3H1, ZNF486, TOGARAM2, EEF1AKMT2,
RUMY2, CTTN, NOCT, KRTAP5-4, INTS3, RUMY4, IFI6, CAAP1, SAXO6, MTA3, RAB21, GUCY2C, TSC22D2, ZNF793, ANKRD10, HEXB, SNAP29, SLC30A5, KMT2C, SLC16A6, SLC15A1, QRFPR, DUSP10, PPP1R10, RAMAC,
GAL, PON1, JRKL, THAP9, ARPC1A, METRNL, PRPF39, PUS7L, ADAMTS6, C18ORF21, SLC6A6, NKAPL, AACS, ABCC4, CCDC117, TMEM14A, FHIP2A, NUCLEOLIN, TBX21, CPNE1, PRKAG2, E2F8, VIT, IRF4, SERTAD3,
CD47, GAS1, FAABTP, HACD1, MRS2, SH3TC1, TBX5, SPDYA, PABPC5, ID1, CARMIL1, DUSP4, KIR2DL4, SPCS2, PLEKHA8, EIF4E, GBP1, NOM1, ERGIC1, SLC36A2, COBLL1, STEEP1, INPP4A, ABI2, IL20,
MACROH2A2, ZNF417, ALG6, NCOA5, EPOR, AQP11, ZFR2, CXADR, FBXO45, PDZRN4, RRH, ARHGAP42, APAF1, BRWD1, WDR41, C5orf22, TLL2, DNAJC14, PRAMEF16, CXCR2, ZC3H13, SMAD1, MYF6, KRT8, CDCA7L,
HSF5, PACRGL, FUT4, MAGEA9B, ZBTB3, LACTB, APOL2, CAPZB, GATM, GET1, SNX14, EIF2S3, TPH1, CDKAL1, CCDC80, RPL37, ARSK, FNBP1L, FNDC3B, IKZF5, ZFAND5, BRF1, PTK2, PTK7, GNAQ,
ZNF345, DIMT1, ZNF234, TNFSF11, LBH, NPY5R, SCNN1G, STAU1, PLCH1, SPICE1, WTAP, ATXN3, CASP1, SEC23A, CD163, MAGEA9, SYCP2L, PRPF31, ZNF492, ZNF780A, GUCA1B, DNMT3A, TM6SF1, RTCA, RBBP8,
ARHGAP5, TMSB4XP8, STXBP4, CEMIP2, PIWIL3, ABCA9, TMEM263, UXS1, PLEKHA3, YIPF4, CD2AP, NACC2, KRR1, BRIP1, PCSK6, AHRR, SLC35F2, KLHL13, IGSF10, TAF4B, CHIC2, HOXA2, SCD5, FXR1, HS6ST1,
EPHA3, SULT1E1, SLC17A8, ANKMY2, SSB, UGDH, EIF1B, LRRK2, ZNF140, SFR1, GLG1, KIF3A, EMP2, ATAD5, ZNF626, KRT222, LAPTM4A, CXCR4, SPOP, RFX3, CALCRL, KCNK1, H3-5, BIN1, LRRC47,
SPTBN1, TFAP2C, ACBD4, NAP1L1, FZD6, UFM1, GABPB1, POTEE, MT1X, TSEN34, RERGL, PDE5A, TRPM5, SLC8A1, GALNT13, BRI3, PSG11, EIF3A, ADAM28, SESN3, MED6, TOPORS, RIOK2, PABPN1, SGCE,
DBN1, GNPNAT1, HYPK, HYCC2, CTTNBP2, ANKRD34B, CSE1L, SLC39A7, TMEM63B, FBXO4, MYEF2, CDC40, DPYD, COL16A1, DCUN1D3, UTP15, G3BP2, PALB2, KIAA1586, COLEC12, ZNF491, FNBP4, PDE6B, BCL2L2-PABPN1, LILRA5,
SOX9, SMARCAD1, EOLA1, PIGM, ERBB2, MLLT3, RRAGC, LRP1B, NHLRC2, MTFMT, NUP42, BARX2, C7orf57, MTMR11, IL1R1, PBRM1, SFPQ, STIMATE, THBS2, HSPA2, CYP4F3, ASB5, ZNF221, SPCS3, RAG1,
GBP3, ABCE1, DLGAP1, IFT56, LRRN1, SKA1, SERPINB8, GLIPR2, FOXF1, SLK, ACTR3B, MYLK4, NFYC, C16orf46, USP6NL, DBR1, TEAD3, FSHB, FGFR1OP2, ZNF33A, PLA1A, DENND1B, CAPZA1, TAS2R20, PRAG1,
AEBP2, MS4A7, TADA3, UGT8, PCNX3, DOCK8-AS1, SMAD7, GGPS1, COIL, MSL2, LMNB1, SHOX, PAQR3, POTEF, SNRNP40, VCAM1, GCM1, PDGFA, GPAT3, HMGB1, DNAJB7, AMDHD1, TMSB15B, C17orf75, GLE1,
SET, CCDC89, DGKB, JCHAIN, TERF2, CHD1, CHD7, CDK14, IHO1, SGO2, WDR55, ACTBL2, SPOCD1, CDC42, KRCC1, PDZD9, DDO, RAB12, LINC03122, CXXC5, SLC16A10, MAGEB18, BMF, LILRA2, RPL22L1,
HLCS, TMPRSS11E, SRSF1, ZNF587, KLHL32, ATM, GTF3C3, MAP1LC3C, MIB1, TMEM17, DEPDC4, STXBP5, HAPLN3, PHLPP2, PDE1A, C2orf68, CYP4V2, GPR132, AFG1L, CWF19L1, LDB3, PHF10, ZNF726, IFT81, XRCC4,
SPATA13, HGSNAT, FMR1, LHX8, FCHSD2, ROCK2, SMIM17, ARL13B, ABCB7, PLEKHF2, MUC7, MAD2L1, RNF122, CCL16, LOC100506688, ARPP19, CTBP1, PAXBP1, ZNF621, MAMDC2, GABRB3, SHOX2, CDR2L, GAB3, KCNC1,
BAG2, UTP11, EXOSC9, TSN, ZNF69, PTBP3, PTBP2, MSL3, CELSR1, OSER1, RIOK3, ACAD8, RRM2B, ZNF561, UBASH3B, ABCA6, SUMF2, NAALAD2, S100A6, ETFBKMT, TDRD5, VAMP3, SIRT1, SNAP23, ATP1B3,
SPIDR, LIX1L, PDLIM3, SLC35G3, FIP1L1, SCG3, ARHGEF3, SEPTIN6, NFE2L2, ZMAT1, PIGK, CMKLR2, MRPL2, TRHDE, NR1I2, STXBP6, CEP57L1, C5, CSTF2T, NDUFV3, PAF1, MFSD8, GPBP1L1, PELI2, GCA,
COMMD2, APOBEC3D, IQUB, GM2A, BEND2, SPATS2, NFIA, TCOF1, AAGAB, B3GAT2, SLC18A2, NKAIN2, N4BP2L1, PABIR1, FAT1, PYGO2, C18orf32, YWHAH, WNK3, PPIH, KBTBD8, RBM22, FAM111A, GLTP, IL15,
CCDC186, NEDD1, LIMCH1, TDP1, FAM193B, HNRNPF, DNAJC16, UBE3B, HSPA1B, SVIP, PUM2, LAMP3, SQLE, OR2H1, PRKAR1A, FCAR, LDAF1, PPP1R12A, MMP16, RP1, KRTAP9-8, KRTAP9-2, ZFP36, ZFP30, ANKRD30B,
NR2F2, UPK3BL1, TWIST1, APPBP2, HACD2, NRXN3, SPEN, SINHCAF, TDRKH, ATF7, TRA2A, RPL17-C18orf32, HIBADH, KIR2DL5A, NFAM1, DEUP1, CASP8, SOX13, GLUD1, SPOCK1, CD93, SOX7, MALL, FOXL2, TARS1,
ZNF850, PIGW, TLE3, MBD5, TNFRSF19, TNFRSF1A, UTP20, TBL1X, SMARCA2, S1PR5, CNOT8, PIWIL1, C15orf40, RBMS3, LGSN, PDIK1L, CEP83, TMPRSS2, MELTF, PRR14L, NTS, SUDS3, SELP, ITGA4, HOXA10,
RMI2, TSPAN15, TRAPPC14, SMU1, SSX2IP, CCNI2, LSM8, DLX5, OSGEPL1, TSR2, HNRNPL, CFAP44, C8orf88, BMS1, DST, NANOG, TMSB4Y, WFDC8, NOX1, TBC1D14, CTNNA1, TM2D1, PLSCR5, GAL3ST4, RUNX1T1,
MBOAT1, KIR3DL1, ZNF385C, AK9, PARG, DDX5, DDX6, STARD9, MRFAP1L1, GATAD2B, FLCN, GEMIN2, CBR4, ALKAL1, VPS35, DCAF17, DCAF16, PAPSS1, MED4, CD3G, SEC16B, TXNDC17, ANK2, STAP1, CYP26A1,
RRP15, PARD6G, KHDRBS2, STX7, TASOR, CPSF4, G2E3, B3GALT1, RNPC3, SERF1A, SERF1B, FBLN2, PPP4R3A, SLC30A7, SLC16A4, ZBTB41, HORMAD2, PCDHB9, RCBTB1, E2F7, MAP9, CD9, PAPLN, DMP1, SNX20,
IDH3A, ARF6, HOXC8, SGK1, TACSTD2, ICE2, SLC19A4P, CENPA, ZNF770, HIVEP2, IQGAP2, RNF183, TRMT1L, MRAP2, LSM11, VWA5A, PRPF40B, ZSCAN32, TEDDM1, SLC1A3, IK, STMN4, PDS5B, SATB2, COL24A1,
KNOP1, LRIF1, CCP110, FAM76B, CSNK1A1L, EZR, TRIM2, RYK, JARID2, VAV2, LRRC19, CHRNA7, TTC21B, SCARF1, CBX3, CPA4, ARG1, ERMAP, HOOK1, ESYT3, BTNL9, CAMKMT, UBL3, OLR1, KCNK2,
PEDS1-UBE2V1, TBK1, FUS, CLK1, SLC68A1, SEC22B, FOXO1, DTD2, LRRFIP1, ADGRF1, GHR, SNTN, ARGFX, ICA1L, SLC35E2A, WDR20, IRX5, EYA3, FGF5, GAP43, CPLX4, GID8, ZFAND1, RASSF3, GNG10,
TBC1D22B, SOWAHB, DNAJC25-GNG10, TRIM40, LATS1, WDR59, ALDH16A1, HENMT1, AKIP1, GIMAP4, UBE2V1, ATP1B1, MED18, DCUN1D5, LMO7, MCM9, SPOPL, ZNF208, FGD5, ZCCHC7, ATP6V1D, NUSAP1, PLPPR1, RBM34, PEX1,
WSCD1, TLE4, PWWP3B, RHOBTB1, AASS, TMA16, UACA, UBLCP1, PRKCB, SPRTN, CAPRIN1, SLC9A6, GUCY1A1, NHSL1, TAF8, GOLPH3, SRP9, OPN5, FGFBP1, UBE2E2, MBIP, LAMTOR1, TMEM170A, ANO6, ASB11,
BNC1, FDXACB1, TBCE, AK7, DARS2, CADPS2, SEZ6L, PPP3CA, MPHOSPH8, AZIN1, RAB27A, LSAMP, SKIL, SPAST, ERCC6, SIGLEC14, PLPBP, DOCK1, MXRA7, TBCCD1, UPF2, CKAP4, HNRNPM, SERINC3, SCRN3,
ITM2A, MKRN3, CYP27C1, CLXN, CERS6, NOL4L, IGFBP5, SECISBP2L, SEH1L, EFHC2, GNA13, NANP, HLTF, NEK2, CLEC7A, LYSMD3, BAG5, KANK2, CARD8, ADGRF5, MTHFSD, STARD4, UBIAD1, TUBAL3, LRIG2,
CAST, ZC3HAV1L, MYOZ2, NUDT21, CIRBP, TET2, HOXB4, CEP41, VENTX, SDC2, TXNDC16, C8orf44-SGK3, SP1, AFTPH, RHD, NAPG, SHE, DTNA, CPSF2, CPSF1, GCC2, SMIM7, PCDH9, SENP2, EPS8,
SGK3, KIR2DL5B, NUGGC, SNX4, RO60, DICER1, MARCHF2, RIPOR2, NRAS, KRT26, OSGIN2, ZNF461, DCBLD2, ZNF667, RBPJ, EGFL6, SEMA6C, RNF212, TRIAP1, ZNF747, MIMS2, SLC33A1, MYBL1, SRSF2, EIF2AK3,
PET117, FPR2, KLF11, LSM14A, IL12RB1, PCDHB11, PCDHB10, POLR2K, HAPLN1, PLEKHA5, BLTP1, CBFB, SLC12A8, HSF2BP, MRPL30, CP, ARHGAP12, PNPLA4, CNTN6, GPM6A, TAPBP, TMPRSS3, SPRY1, ZC3HAV1, PTPDC1,
ST6GALNAC5, MYO5A, GSDMA, KDM1B, TRIM5, USP15, ANKRD55, HERC4, CD58, PPHLN1, KIAA1217, ZDHHC20, WWC2, CHM, RFX4, DMD, FNDC1, MRPL44, TRMT2B, OR9Q1, RASGEF1A, EIF4E3, WDR76, ABHD5, EXOSC3,
LPAR4, DSEL, VOPP1, SVIL, ARRB2, SMG7, SYS1, TTC33, NELL1, TMSB15A, MMACHC, TDRP, POLR1B, MAST3, CENPH, CYP27B1, NUDT19, CPSF6, CRX, GLIS3, RGPD1, LCOR, PARM1, CCSER1, CEP20,
HNRNPA1L2, RAP2C, TM4SF1, CCPG1, SLC35G1, LRTOMT, PGAM5, IL22RA2, CELF1, SEPTIN14, EXO1, EPAS1, ADGRE2, FGD1, ZNF746, CADPS, SRR, COL19A1, TCP11L1, FRMD7, ZNF845, ZNF430, BID, PRRG4, ZIC3,
MTMR3, DEPDC5, CDK2, COG6, SLC12A6, SLC12A1, PSME4, PPME1, TMEM117, ASZ1, KAT6B, BHLHE41, SLC48A1, VASP, USP48, APOBEC3F, CCNL1, C9orf40, FKBP5, FKBP7, ST6GALNAC3, VCAN, SLC36A3, BTG1, TMEM168,
TGS1, PCSK2, KRT37, FAM204A, C3orf62, STARD3NL, SREK1, CRKL, STRAP, PEX5L, MAP4, SAMD9, ZNF595, KIF16B, RIOX1, ISL1, CCL11, RASGRP3, SSR3, TMED2, GART, SDE2, RB1, ARL4A, PLXNC1,
POF1B, PEAK3, KPNA1, FUNDC2, MMD, FUT8, CHRM2, ARL6IP5, NDUFAF6, ATP6V0D2, XPR1, ZC2HC1A, GPRC5A, SOX30, PPP6R2, SNX13, PSAT1, GPRASP2, MAFK, EN2, FEM1C, ABRACL, TP53INP1, VPS50, CYRIB,
TRUB1, S100A2, ZNF347, KLHL24, PLK4, HMGN1, LEFTY2, TOR1B, PCDH7, ADAMTSL5, TRPV1, FGFR2, BIRC5, FAM221A, RPE65, NNT, AQR, NUDT4, TES, GJB3, ZBTB47, TMT1A, DHX58, PLAGL2, ACTG1,
FGD2, PARP9, RBM19, CYB5R4, TGOLN2, MYBL2, PIGU, DNAJC3, KLF10, ZDHHC15, NARS1, TENT2, KRT10-AS1, CDK1, ZNF26, ZFP1, MCM3, IQGAP3, ZBTB21, CNOT11, CLOCK, ARMCX5-GPRASP2, KIF5B, APRG1, TPP2,
UBN2, BCL11B, HPS1, YIPF5, KRTAP1-5, ELAPOR2, CFAP20DC, RPRML, POGZ, TSPYL6, GFRAL, NEIL2, LRP6, KLK4, TTC14, COL6A5, PPP1R14C, DIAPH3, TMEM209, WDR44, RAD51B, EDA2R, SMAD2, ARHGAP29, YTHDF2,
FBXO36, CPE, SMARCE1, GOLT1B, ALG9, ARL15, PTGDR, TICAM2, ADRA1A, TGM5, RBM8A, UAP1L1, IL33, ABHD18, FAM199X, LHX1, LYPLA1, ABCA1, FNDC3A, FBXL17, DNAJA2, MTURN, MCPH1, SLC44A3, AFMID,
RLN2, RAB2B, MNS1, DTX3L, RET, GRIA1, LCORL, PAX6, PAX3, DSG2, ZNF107, EHBP1, HORMAD1, KPNB1, SLU7, ATE1, RFT1, PTMA, LURAP1, RALGPS2, NKX2-2, ZSWIM1, ARGLU1, TMPRSS11BNL, RBMX2,
ZNF253, LEPROTL1, RNF103, ELOC, TMED7-TICAM2, PTN, GTF2E1, SYT11, GATA6, SHPRH, USP43, TRIM16L, CEACAM8, FRG2C, ADGRG2, SEC63, CLDN19, GPX8, YPEL1, PSPH, BMPR1A, PHOX2A, DAG1, PCNP, ATP7B,
MMAA, RIMKLB, DCC, CDK2AP1, PDGFC, LRRC1, TSLIG3A, PTHLH, RBM20, TAPBPL, RAD54L, EGR1, NUP153, SNX30, IRGQ, TMEM201, ZNF620, TIGD6, RAB22A, EPB41L4B, KERA, CLIC4, DYNC1LI2, ABCG2, MANSC1,
ENDOU, FBXO39, MRPS27, ZHX2, ABHD17C, TAF2, ARFGEF3, SNN, DNAJC28, KIAA1143, SLF1, IFI16, SP100, DAND5, PIK3C2B, TMX1, PIK3R3, TIMM50, ZNF318, SCNM1, PSTPIP2, TMEM87A, CLASP1, ADAMTS19, PROM2,
SLC10A7, REDIC1, RAC1, DNAJB11, COX16, ANKS3, TNFRSF9, RBM7, RSPO2, TNFAIP8L2-SCNM1, EDEM1, RNF169, ZFY, IRAK3, TMEM248, TRIM13, ZNF14, NRN1, ZNF92, SYNJ2BP-COX16, PCDHA9, MBD2, ZNF280D, FAR1, OST4,
PRKCI, CASP10, YTHDF1, BBX, PCDH11Y, SETX, ANKRD13A, FAM228A, SH3BP5, PPP2R2C, SRPK2, LIN9, PITHD1, APH1A, CFAP47

Set: hsa-miR-3613-3p
Link: http://www.targetscan.org/cgi-bin/targetscan/vert_70/targetscan.cgi?mirg=hsa-miR-3613-3p
